Organism: Homo sapiens
Source: Harmonizome dataset HuGE Navigator Gene-Phenotype Associations
Set type: phenotype
Association: gene-phenotype associations by automated GWAS curation
Measurement: genetic association by text-mining

Genes (24):
- NR3C1 (nuclear receptor subfamily 3 group C member 1)
- CYP2D6 (cytochrome P450 family 2 subfamily D member 6 (gene/pseudogene))
- CXCR4 (C-X-C motif chemokine receptor 4)
- GSTT1 (glutathione S-transferase theta 1)
- PRKAR1A (protein kinase cAMP-dependent type I regulatory subunit alpha)
- BRAF (B-Raf proto-oncogene, serine/threonine kinase)
- ACE (angiotensin I converting enzyme)
- DRD2 (dopamine receptor D2)
- PDE11A (phosphodiesterase 11A)
- CCND1 (cyclin D1)
- GSTM1 (glutathione S-transferase mu 1)
- ABCB1 (ATP binding cassette subfamily B member 1)
- CDKN1B (cyclin dependent kinase inhibitor 1B)
- LRRC4 (leucine rich repeat containing 4)
- AIP (AHR interacting HSP90 co-chaperone)
- PTTG1 (PTTG1 regulator of sister chromatid separation, securin)
- GNAS (GNAS complex locus)
- FGFR4 (fibroblast growth factor receptor 4)
- MEN1 (menin 1)
- SULT1A1 (sulfotransferase family 1A member 1)
- MMP1 (matrix metallopeptidase 1)
- GNAI2 (G protein subunit alpha i2)
- CTNNB1 (catenin beta 1)
- CDKN2C (cyclin dependent kinase inhibitor 2C)

Set: Pituitary Neoplasms
